Atazanavir
Homo sapiens, DSigDB

Evidence: PubChem bioassay activity

Targets (1):
- AR (androgen receptor): Ratio Potency (uM) 24.85 uM
